ZBTB14 (zinc finger and BTB domain containing 14)
Homo sapiens, ChEA3 tissue library, circulatory

Content: genes co-expressed with the factor in samples of this tissue

Co-expressed genes (300):
FANCF, DNAJA2, RNF2, FAM171B, IL1RAPL1, SMU1, BCL10, ZNF2, PLAG1, CTC-359D24.3, CNOT7, RAPGEF4, VSIG10, POLD3, USP27X, TBX6, RAP2C, NUTF2, FAM110D, STK31, AARS1P1, ABC12-47043100G14.2, ABHD17AP7, AC003958.6, AC004062.2,
AC004866.1, AC005040.3, AC005042.1, AC005176.1, AC005176.3, AC005178.1, AC005626.3, AC005741.2, AC005777.3, AC005794.1, AC006070.12, AC006133.7, AC006328.1, AC006328.9, AC006335.10, AC006390.4, AC006499.9, AC007115.3, AC007322.1, AC007322.3, AC007322.5, AC007742.3, AC007967.2, AC007967.4, AC008622.1,
AC008641.1, AC008984.7, AC009161.1, LINC03052, AC009237.6, AC009477.7, AC009480.4, AC009491.1, AC009892.2, AC009947.5, AC009969.1, AC010086.5, AC010141.1, AC010141.6, AC010141.8, AC010154.2, AC010518.2, AC010518.3, AC011233.2, AC011380.1, AC012005.2, AC012075.1, AC012363.1, AC013410.2, AC013442.1,
AC015818.6, AC016734.1, AC018696.4, AC018880.1, AC018902.1, AC019185.3, AC022210.1, AC023274.4, AC023274.6, AC024082.3, AC026449.1, AC027124.2, AC027124.3, AC053503.2, AC055866.1, AC062016.3, AC063956.1, AC063956.2, AC068287.1, AC069499.1, AC073130.2, AC073464.6, AC078974.2, AC087499.8, AC087651.1,
AC090955.5, AC091069.1, AC091304.1, AC092170.1, AC092601.1, AC092628.3, AC097463.2, AC097499.2, AC098784.1, AC103563.3, AC103563.6, AC104581.1, AC105009.1, AC106901.1, AC112719.1, AC114755.2, AC126407.1, AC127391.3, AC133104.2, AC136616.3, AC137675.1, AC138623.1, AC171558.2, ADAM20P3, AF196972.10,
AF228730.5, AF238380.8, AGPAT5P1, AL031601.4, AL049872.1, AL135842.1, AL138751.1, AL158839.1, AL162426.1, AL356135.1, AL591704.7, AL645922.1, AP000244.11, AP000350.8, AP000567.27, AP000648.3, AP000705.6, AP000859.4, AP001506.1, AP001888.1, AP006294.2, AP1B1P2, APOOP3, ARAFP1, ARAFP2,
ARAFP3, ARL2BPP7, ARL2BPP8, ARL5AP1, ATP5MC1P8, ATP6V0E1P4, B3GNT2P1, BCRP9, BNIP3P31, BOD1P2, BOLA3P1, BPY2DP, BRD9P1, BRK1P2, BRWD1P1, BRWD1P2, BTBD7P2, BTG4P1, BUB1P1, C1QL1P1, CDRT15P5, C2orf69P4, CALML5, CDY12P, CDY13P,
CDY14P, CDY15P, CDY17P, CDY19P, CDY1B, CDY23P, CDY2B, CDY5P, CDY8P, CDY9P, CEND1P1, CFTRP3, CH17-132F21.4, CH17-184J24.2, CH17-184J24.3, CH17-184J24.4, CH17-184J24.5, CH17-212P11.6, CH17-212P11.8, CH17-220P3.1, CH17-220P3.2, CH17-220P3.3, CH17-223I5.1, CH17-223I5.10, CH17-223I5.7,
CH17-333M13.2, CH17-60O17.6, CHEK2P3, CHEK2P4, CLUHP2, COX6CP8, CR753845.1, CR759815.1, CR847794.1, CRIP1P1, CRYGEP, CRYGGP, CST11, CST9LP2, CSTP1, CT45A8, CT45A9, CT476828.1, CT476828.10, CT476828.11, CT476828.12, CT476828.13, CT476828.14, CT476828.15, CT476828.16,
CT476828.17, CT476828.18, CT476828.19, CT476828.2, CT476828.22, CT476828.23, CT476828.24, CT476828.25, CT476828.3, CT476828.4, CT476828.6, CT476828.7, CT476828.8, CT476828.9, CT47A1, CT47A10, CT47A2, CT47A3, CT47A4, CT47A5, CT47A6, CT47A7, CT47A8, CT47A9, CTA-21C21.1,
CTA-415G2.2, CTB-47B8.4, CTB-60E11.12, CTB-83J4.3, CTC-233O10.1, CTC-258N23.3, CTC-281M20.3, CTC-394G3.1, CTC-457E21.4, CTC-457E21.7, CTC-550B14.10, CTC-575C13.3, CTC-661I16.2, CTD-2008P7.7, CTD-2031P19.4, CTD-2054H24.1, CTD-2057D4.2, CTD-2132H18.3, CTD-2132H18.5, CTD-2151A2.2, CTD-2151A2.3, CTD-2151L9.2, CTD-2194M22.1, CTD-2197M16.1, CTD-2267G17.2,
CTD-2302A16.2, CTD-2331H12.9, CTD-2335L22.6, CTD-2356P16.6, CTD-2358C21.2, CTD-2533K21.1, CTD-2535P7.2, CTD-2537L20.1, CTD-2538G9.3, CTD-2564P9.3, CTD-2616J11.15, CTD-3073N11.7, CTD-3216D2.4, CXorf51B, CYB5AP5, CYCSP12, CYCSP22, CYCSP27, CYCSP42, CYCSP8, CYP4A26P, CYP4F36P, DASS-397D15.4, DASS-397D15.5, DDX43P2
